centrilobular emphysema
Rattus norvegicus, Rat Genome Database disease ontology annotations

This disease is a type of emphysema characterized by destroyed centrilobular alveolar walls and enlargement of respiratory bronchioles and associated alveoli. This is the commonest form of emphysema in cigarette smokers.

Identifier: DOID:9009384
Synonyms: centriacinar emphysema
Parent terms: is a pulmonary emphysema
Evidence codes: ISO sequence orthology

Genes annotated directly (1):
- Spink5 (serine peptidase inhibitor, Kazal type 5): ISO PMID:32101459
